Gene list: Chloramphenicol
Species: Homo sapiens
Database: Harmonizome dataset HMDB Metabolites of Enzymes
Description: An organochlorine compound that is dichloro-substituted acetamide containing a nitrobenzene ring, an amide bond and two alcohol functions. (Chemical Entities of Biological Interest Ontology, CHEBI_17698)
Link: http://www.hmdb.ca/metabolites/HMDB14589
Set type: metabolite
Association: protein-metabolite associations by manual literature curation
Measurement: association by literature curation

Genes (7):
- CYP2C19 (cytochrome P450 family 2 subfamily C member 19)
- CYP2C8 (cytochrome P450 family 2 subfamily C member 8)
- CYP2C9 (cytochrome P450 family 2 subfamily C member 9)
- CYP3A4 (cytochrome P450 family 3 subfamily A member 4)
- CYP3A5 (cytochrome P450 family 3 subfamily A member 5)
- CYP3A7 (cytochrome P450 family 3 subfamily A member 7)
- SLC22A6 (solute carrier family 22 member 6)
